GLOD4 (Homo sapiens): relations recorded in MSigDB transcription factor motif sets

GLOD4 has its expression controlled by ATF2; ATF3; CREB1; E4F1; JUN.